Organism: Homo sapiens
Source: ChEA3 tissue library, hematopoietic
Content: genes co-expressed with the factor in samples of this tissue

Co-expressed genes (300):
ITGA2B SLC45A3 IL9R IL33R FADS2 LYL1 NTRK1 LAPTM4B ABCC1 MAS1LP1 GCSAML MLC1 CTTNBP2 HPGD TGFB1 CSF2RB UNC13D SPN SREBF2 HS6ST1 TRIM28 SQLE PTGS1 SIGLEC6 STXBP5
TIE1 ZNF768 ENO1 EGFL7 LSS PTGER1 CKB DHCR7 TAGLN2 ESYT1 RAB27B RAVER1 KCNK5 GAPDH MSN DHCR24 TOR4A OR2A4 GIPC3 CDK15 AC026369.1 LRP5 MEX3B RP11-20I6.1 RP1-186E20.1
RP13-492C18.1 PIM1 ANKRD63 JMJD8 CAV3 RP11-445P17.6 FASN FAM53A TPM4 FBXL19 FERMT3 KHSRP AL133247.3 PTPN7 SLC2A10 RP11-230C9.1 FDFT1 NRROS PPP6R1 ST3GAL4 CCDC106 FADS1 SCD HNRNPAB LDHB
HPGDS MGAT4B DNAH1 PTBP1 RPS2P39 MTA1 OBSL1 EIF5A MAZ RP11-468N14.09 ZNF317P1 CBFA2T3 RNF144A PKM PFN1 ZNF358 ZBTB12 CPA3 ESAM LTC4S SLC39A3 DIAPH1 YWHAG RCC2 HMGCR
BTN2A1 SSXP10 MBOAT7 CERS1 GRIK5 ATP2A3 TLN1 PLA2G3 LMO4 PRRC2A ARL4AP2 ZNF861P HMGA1 RPL18P11 PRKCSH ALDOA ANKRD27 FAM78A ABCC4 SLC24A3 PRPF19 THAP12P8 HDC TYMS PKN1
SAPCD1 ADAMTS7 GATAD2A SLC35D3 VAT1 SF3A2 SCAF1 DIPK1B CENPVL3 AC018892.9 EIF4G1 SMIM17 HSP90AB1 FAM43B GSTK1 SLC5A6 CHERP TRBV26OR9-2 SEMA7A LAT RBMY2QP SOCS1 ELAVL1 RP11-293D9.2 SPINT2
GANAB CPSF1 FAM171A1 PSMD3 ZSWIM3 USP20 PPAN-P2RY11 SPINDOC GDF1 CEP44 CLUH TPM3 FKBP4 TPSB2 SCARF1 HMGCS1 NELFB TUBB TNPO2 ISYNA1 TNRC18 CTB-31N19.2 NACC1 EVA1B ICAM5
FSCN1 INSIG1 SLC22A17 CAPN1 ACSL4 RBM42 RPS3P6 ADAMTS14 PCYT2 EBF4 ERF CD82 CHD4 LRFN4 DNAAF3 ME1 KLHDC3 MVD BPIFB3 CALR MYC CCT7 ATP6AP1 AP1B1 ARRB1
MADD SURF4 GNB1 CERS2 CALM3 ACAT2 ILF3 SSBP4 MMRN1 ACTN4 MFSD6L EMILIN1 CTB-50L17.10 CFL1 RBCK1 PTP4A3 UBE2M EPX RAI1 NCF4 PRG2 CLC ZNF488 CHTF8 LMNB1
ATAD3A CALB2 CDK2AP1 ACLY TSPAN15 ARHGEF6 RPS2P5 PTTG1IP IDH2 RP11-434C1.4 PRDX6 LMNB2 U2AF2 MTA2 ZNF512B CPXM1 TYRP1 ATXN2L B3GNT3 TTLL12 PRDX1 TMEM102 RP11-350D17.3 CARM1 SYNGAP1
FEV RPS2 AC002310.11 TLNRD1 HNRNPUL1 C1QBP GSE1 CCT4 RAC3 CLIC1 CCDC171 TP53BP2 TMEM164 PPAN STAT5A PRG3 CDK4 OR10H1 HOXB2 TCF15 ZNF664 MATK ATP5F1B RIN3 FDPS
NONO GNAS EEF2 SAMD14 TTYH3 LZTS2 SEC61A1 SMARCD1 NOTCH1 HDGF TPSAB1 SMARCA4 ANGPT1 AKT1 USP5 HNRNPK SLC27A2 TOMM40 KPNB1 TRAF7 ALAS1 RGS18 KHDRBS1 STIP1 ATN1

Transcription factor: GATA2 (GATA binding protein 2)
